# Tonic Seizures

Organism: Homo sapiens
Source: Harmonizome dataset DisGeNET Gene-Phenotype Associations
Set type: phenotype
Association: gene-phenotype associations curated from genetic association studies
Measurement: genetic association by data aggregation from genome-wide association and other genetic association studies

increased number or decreased threshold for the induction of a seizure characterized by muscle rigidity (Mammalian Phenotype Ontology, MP_0002826)

Genes (108):
TBCD, SLC12A5, TSC1, IFNB1, AGT, MECP2, NGFR, SOD2, SLC2A1, DRD1, ADCYAP1, ABAT, TCF4, IL6, CDKL5, SLC8A1, OPRK1, CHRNA5, SLC30A1, GAD2, FOS, PTGS2, GHRL, NRP2, RPS19,
NOS1, ALAD, CRH, FGF2, REST, D2HGDH, KCNQ2, ACHE, PLCB1, PRKCD, CNNM2, APEX1, ATP7A, CLU, SLC6A2, ACAT1, ABCC2, FAAH, SCN8A, PNKP, INS, POMC, GNB3, PAM, DRD3,
MT3, DRD2, SLC8A3, TRH, SST, GRIK1, GABRA5, MIB1, LEP, SYN2, PVALB, HTR1A, SCN1A, NOS2, CHRNA7, SSTR2, OXT, NPY, KCNA2, GAMT, CHRM1, CYP11A1, BDNF, PDYN, CHRNA4,
CAT, SIGMAR1, ADRA1B, BCHE, TSC2, IMPA1, POLG, ABCB1, LETM1, HTR1B, SLC17A7, SCN9A, CCK, ADORA2A, CHAT, OPRM1, APOE, CNR1, PLPPR1, CHRNA3, NGF, PIGM, SLC1A1, IL1B, KCNJ11,
MPDZ, ALPL, HCN1, CHRNB4, SLC6A1, RBFOX1, IDH2, FOXG1

Link: https://www.disgenet.org/browser/0/1/0/C0270844
